Posterolateral visual area, layer 6a
Mus musculus, Enrichr library Allen Brain Atlas

Set type: genes expressed above or below the brain average in a brain structure
Resource: http://www.brain-map.org/

Up-regulated or higher (301):
Abca3, Abhd14b, Acsf3, Actg2, Adam10, Adam17, Adamts9, Adck5, Agbl1, Aggf1, Agpat2, Alpk2, Ammecr1l, Ankle2, Ankrd17, Apbb1, Arf4, Arfgap3, Arfip2, Arhgap25, Arhgap26, Arhgap32, Arhgap4, Arhgef12, Arl1,
Arnt, Artn, Ash1l, Atp1a1, Atp8b2, Atxn7l3b, Baiap2l2, Bmal1, Bmp8a, Bnip3l, C10ORF71, C17ORF49, C20ORF195, C6ORF141, Cand2, Ccdc117, Ccdc86, Ccl4, Ccn1, Ccn2, Cd1d1, Cd34, Cdh18, Cdh20, Cdk2,
Cdkn1a, Cdrt4, Cercam, Chac1, Chek1, Chmp1a, Chmp2a, Chmp4c, Chsy3, Cldn9, Clstn2, Cnot7, Cntn3, Col5a1, Crnkl1, Crx, Crygc, Cst6, Ctnnb1, Ctsg, Cyb561d1, Cytl1, Ddx19a, Ddx25, Ddx42,
Dkk3, Dlgap4, Dnajb8, Drp2, Dtwd1, Dvl1, Efhd2, Eif2ak4, Eif2b4, Elf2, Emp3, Epha5, Ephb6, Ergic1, Faf2, Fam110c, Fbln2, Fbxl3, Ferd3l, Fgf1, Fgf4, Fhip1b, Flrt1, Flt3l, Fndc3a,
Fos, Fuca2, Gata3, Glb1l2, Gmpr2, Gng12, Gosr1, Gpank1, Gpd2, Gpi1, Grem1, Grip2, Grm3, Grpr, Gxylt2, Hdac4, Hddc3, Hdhd5, Helb, Hoxa5, Hoxc10, Hp1bp3, Hs3st2, Hsd17b6, Ifrd2,
Ift27, Igdcc3, Igsf21, Insm2, Irx6, Junb, Katnal2, Kdm1a, Khdrbs2, Khdrbs3, Klf5, Lamb3, Lamc1, LOC102723545, Lrrc25, Lrrc8b, Macrod2, Mamstr, Map3k11, Mapk10, Mcm7, Med12, Memo1, Met, Mical3,
Mios, Mphosph6, Mrpl37, Msh4, Mvd, Myl4, Myo9b, Naa20, Ncaph2, Ndst1, Nkap, Nr3c1, Nr4a1, Nras, Nsmce4a, Ntm, Nudcd3, Nudt4, Or2t1, Or6a2, Osbpl10, Osbpl11, Ovch2, Pabpn1l, Pacs1,
Pak5, Pard6b, Parp14, Pcdha12, Pcna, Pdlim1, Per1, Per2, Phc1, Pheta2, Picalm, Pitx2, Pla2g5, Plaur, Plekhm1, Polr2c, Polr3c, Pou5f1, Ppid, Ppp1r17, Ppp4r3b, Prg2, Prpf38a, Prss16, Psd3,
Psmc3, Psors1c2, Ptpn18, Pxdn, Rab11fip4, Rab20, Rab26, Rab28, Ralbp1, Rbfa, Rbl1, Rcan1, Rcsd1, Rell1, Rgs18, Rgs3, Rhbdf1, Rnf130, Rnf168, Rp9, Rph3al, Rprm, Ruvbl2, Rxfp1, Rxrb,
Ryk, Saa1, Samd7, Satb1, Sema3e, Sh3bp5l, Sh3gl3, Slc1a5, Slc25a10, Slc25a36, Slc30a7, Slc35b1, Slc35b3, Slc49a4, Slc4a10, Slc60a1, Snrnp27, Sowahb, Sp4, Ssr2, Stub1, Sumo1, Sytl2, Taf9, Tanc2,
Tatdn2, Tbc1d24, Tbx4, Tdrd6, Tent2, Tex264, Tfpt, Thbs4, Thoc3, Thsd7b, Timm8b, Tjap1, Tle4, Tmbim4, Tmem138, Tnni3k, Tnnt3, Tnpo3, Trafd1, Trak2, Trib1, Trim59, Trpc4ap, Trpt1, Tut1,
Ubap2, Ubxn2b, Uncx, Ushbp1, Vkorc1l1, Vps72, Wdr33, Wdr4, Wdsub1, Wnt9a, Xab2, Xkr7, Yju2, Ykt6, Yme1l1, Zbtb33, Zbtb7a, Zc3h14, Zfp112, Zfp428, Zfp560, Zfp593, Zfp655, Zmiz2, ZNF597,
ZNF729

Down-regulated or lower (300):
Abcg2, Abhd4, Actl7b, Actr5, Adam11, Adam28, Adamdec1, Adat1, ADH1C, Adi1, Ahcyl2, AIM1, Aldh16a1, Amacr, Angel2, Angptl4, Apool, Arhgap36, Arl6ip6, Armc7, Arrdc5, Atp11c, Atp2c1, Axin1, B4galnt2,
Bcs1l, Bend3, Bet1, C14ORF80, C15ORF26, C16ORF52, C16ORF72, C1ORF100, C20ORF141, C20ORF196, C8ORF58, Calr3, Capn9, Ccdc89, Cdc50b, Cdca4, Cdkal1, Chaf1a, Chpt1, Chrna3, Chst3, Chst7, Cib1, Clec10a, Clec4d,
Clptm1l, Copb2, Cp, Crebzf, Crisp2, Csf2ra, Cst8, Ctnnal1, Ctns, Ctxn2, CXORF23, Cyp1b1, CYP2C18, CYP2C9, Cyp2e1, Dctd, Dcxr, Ddx52, Ddx60, Decr1, Det1, Dnajb4, Dnm2, Dock11, Dpm3,
Dtd1, Dynlt2b, Ebp, Eddm3b, Elof1, Enkur, Eno4, Enpep, Enpp4, Entpd2, Epyc, Eri1, Erp27, Exosc3, Fabp5, Fam184a, FAM90A1, Fbp1, Fbxo5, Fbxw10, Fermt3, Fig4, Fpgs, Gch1, Gkap1,
Glo1, Gnrh1, Gpc5, Gpr22, Grm6, Gstcd, Hck, Hephl1, Hnf4g, Hoxb6, Hsd17b2, Ifnk, Ift122, Ift52, Igbp1, Il17rc, Il27ra, Il4i1, Isyna1, Itpkb, Jag1, Jkamp, KIAA0040, Krt13, Krt34,
Lair1, Lancl3, Lars2, Ldlr, Lgals3, Liph, Lmod2, LOC101929327, LOC101929469, Lpo, Lrat, Lrig1, Lrrc49, Lrrc8c, Mab21l2, Mael, Ebf3, Mark4, Mcm8, Megf11, Mei4, Meox2, Mepce, Mettl21a, Miox,
Mip, Mmp10, Mmp7, Mpnd, Mrgpre, Mycbpap, Mylk, Mylk4, Napepld, NAT6, Nfatc1, Nhsl1, Nlrp12, Nlrp3, Nos2, Noto, Nox3, Nphs1, Nup210l, Oc90, Omp, Or10a2, Or2ag1, Or52b2, Or52h1,
Or8i2, Ostc, Panx3, Pappa2, Paqr5, Paqr6, Parva, Pax2, Pcbd1, Pcyt1a, Pdcd2l, Pde3a, Pde6h, Pdgfrl, Pdp2, Pi4k2b, Pik3r4, Pkd1l1, Pkd2l2, Pknox1, Pla2g4c, Pld5, Plpp4, Plscr5, Pnp,
Pnpla5, Polr2b, Ppih, Ppp4c, Ppy, Pramel13, Prdm14, Prdm9, Prpsap2, Prss41, Psmg2, Ptbp2, Pym1, Rab32, Rassf9, Rbbp6, Rcbtb2, Rec8, Reep4, REG1B, Ric8b, Riok2, Rlbp1, Rnf7, Rtp1,
Rubcnl, Scpep1, Sdcbp2, Sema7a, Sgce, Sigirr, Slamf7, Slc22a12, Slc25a34, Slc30a10, Slc35a3, Slc38a9, Slc5a8, Slc67a2, Smpx, Smtn, Snrnp48, Spo11, Srpk3, Styxl1, Sycp2, Syde2, Tapbp, Tapbpl, TAS2R1,
TAS2R60, TAS2R7, Tbc1d10c, Tcea3, Tchp, Teddm1a, Tmcc3, Tmem106c, Tmem176a, Tmem186, Tmem204, Tmem225, Tmem53, Tmem67, Tmf1, Tmigd1, Tnip3, Top3a, Trarg1, Trim68, Trip11, Trnt1, Trp53i13, Trpm5, Tstd2,
Ttll12, Txnrd3, Tyk2, Ube2v2, Ublcp1, Ufc1, Ufsp1, Upk3b, Usp39, Utf1, Vars1, Vasp, Vav1, Vgll1, Vps50, Vsig10, Zbtb25, Zbtb49, Zbtb5, Zcchc4, Zfand2a, Zfand2b, Zfand5, Zfhx3, Zfp82
